Disease: hereditary hyperferritinemia with congenital cataracts
Species: Homo sapiens
Database: GenCC gene-disease validity submissions
Identifier: MONDO:0010952

Genes (1):
- FTL (ferritin light chain): moderate (autosomal dominant, Ambry Genetics); strong (autosomal dominant, Genomics England PanelApp); strong (autosomal dominant, Labcorp Genetics (formerly Invitae)) PMID:121378 PMID:7493028; supportive (autosomal dominant, Orphanet) PMID:10759702; 2 more
